Gene set: DNA Repair
Species: Homo sapiens
Database: Harmonizome dataset Reactome Pathways 2014
Description: The process of restoring DNA after damage. Genomes are subject to damage by chemical and physical agents in the environment (e.g. UV and ionizing radiations, chemical mutagens, fungal and bacterial toxins, etc.) and by free radicals or alkylating agents endogenously generated in metabolism. DNA is also damaged because of errors during its replication. A variety of different DNA repair pathways have been reported that include direct reversal, base excision repair, nucleotide excision repair, photoreactivation, bypass, double-strand break repair pathway, and mismatch repair pathway. (Gene Ontology, GO_0006281)
Link: http://www.reactome.org/PathwayBrowser/#/R-HSA-73894
Set type: pathway

Genes (113):
ALKBH2, ALKBH3, APEX1, ATM, ATR, BRCA1, BRCA2, BRIP1, CCNH, CCNO, CDK7, DDB1, DDB2, ERCC1, ERCC2, ERCC3, ERCC4, ERCC5, ERCC6, ERCC8, EXO1, FANCA, FANCB, FANCC, FANCD2,
FANCE, FANCF, FANCG, FANCI, FANCL, FANCM, FEN1, GTF2H1, GTF2H2, GTF2H3, GTF2H4, H2AX, LIG1, LIG3, LIG4, MAD2L2, MBD4, MDC1, MGMT, MLH1, MNAT1, MPG, MRE11, MSH2, MSH3,
MSH6, MUTYH, NBN, NTHL1, OGG1, PALB2, PCNA, PMS2, POLB, POLD1, POLD2, POLD3, POLD4, POLE, POLE2, POLH, POLR2A, POLR2B, POLR2C, POLR2D, POLR2E, POLR2F, POLR2G, POLR2H, POLR2I,
POLR2J, POLR2K, POLR2L, PRKDC, RAD23B, RAD50, RAD51, RAD52, REV1, REV3L, RFC1, RFC2, RFC3, RFC4, RFC5, RPA1, RPA2, RPA3, RPS27A, SMUG1, TCEA1, TDG, TDP1, TP53BP1, UBA52,
UBB, UBC, UBE2T, UNG, USP1, XAB2, XPA, XPC, XRCC1, XRCC4, XRCC5, XRCC6, ZBTB32
